Organism: Homo sapiens
Source: Probes & Drugs

Targets (4):
- FGFR4 (fibroblast growth factor receptor 4): covalent; biochemical pActivity 7.18; cellular pActivity 7.18
- FGFR1 (fibroblast growth factor receptor 1): biochemical pActivity 6.97
- FGFR3 (fibroblast growth factor receptor 3): biochemical pActivity 6.42
- FGFR2 (fibroblast growth factor receptor 2): biochemical pActivity 6.02

Compound: PD234615
